Gene list: Palmitic Acid
Species: Homo sapiens
Database: Harmonizome dataset DrugBank Drug Targets
Description: A straight-chain, sixteen-carbon, saturated long-chain fatty acid. (Chemical Entities of Biological Interest Ontology, CHEBI_15756)
Link: http://www.drugbank.ca/drugs/DB03796
Set type: drug
Association: protein-drug associations by manual literature curation
Measurement: association by literature curation

Genes (14):
ALB, CYP2C8, FABP2, FABP3, FABP4, FABP5, HNF4G, LALBA, PAEP, PMP2, PPT1, RHO, SEC14L2, TRAPPC3
